# ALX3 (ALX homeobox 3)

Organism: Homo sapiens
Source: ChEA3 tissue library, lung
Content: genes co-expressed with the factor in samples of this tissue

Co-expressed genes (300):
RP11-551L14.8, CDRT15, CCL27, FAM151A, AC009120.3, RP11-508N22.9, AC010642.2, TRIM26BP, AC131097.4, RP13-210D15.4, IFITM4P, XX-FW81066F1.2, DEFB109B, RP11-84A14.6, FAM25BP, PFN1P4, CLDN34, OR5BK1P, RP11-250H24.2, GPR79P, CTD-2285G11.1, AC073464.7, CYP4A26P, RP11-741G21.1, BCRP1,
RP11-402G3.5, GRIFIN, FXYD6-FXYD2, RP11-481L19.3, CTC-312O10.2, NUP210P3, AL450992.6, RP11-131M6.1, C14orf180, RP11-481L19.2, RP11-690I21.3, HCG22, AC090774.2, FAM25A, LGALS9DP, AC007272.3, RP1-172H20.4, OR7E101P, RP11-672F9.1, AC055876.1, OR6U2P, RP11-141C7.2, GPAA1P1, AC213203.1, OR8T1P,
RP11-346J10.2, RP11-848G14.2, MRPL35P3, RP11-403I13.4, NIPA2P1, RP13-228J13.10, RP3-511B24.5, BMS1P3, CSPG4P5, OR10AB1P, ADAM21, OR6E1P, OR2A42, RP11-727A23.8, OR5E1P, MED28P8, PFN1P6, AC018804.6, OR52V1P, RP11-403I13.9, PTP4A1P6, AC005779.2, ENPP7P5, BMS1P21, RP5-937E21.8,
RP11-1281K21.2, FAM74A3, AC004381.8, OR52H2P, OR5BA1P, REG3G, SPINK7, FAM238A, PDZK1P1, CCDC196, PCBP2, CTC-250P20.2, ENPP7P7, KRT18P60, RP11-23J9.7, AQP2, RP11-15B24.3, RP11-613H2.1, RP11-303G3.6, RPL23AP34, OR5BT1P, RP11-586K12.13, AGAP13P, RP11-644F5.15, RP13-210D15.9,
FAM91A1, TDH, RP11-403P17.5, COX7BP2, RP11-477J21.2, OR2A1, PLGLA, ETDB, RP11-266K4.1, SAPCD1, SMIM10L2B, RP11-402G3.3, BP-2171C21.2, GOLGA8M, BMS1P7, AC007283.4, GS1-124K5.8, PGBD4P3, RP11-100G15.12, RP11-113C12.4, RP11-166N6.3, CDRT15P1, RP11-182J1.14, OOSP1, KRT8P47,
ENPP7P4, RP5-1173I20.1, RP11-274B21.13, ACSM5P1, PLGLB2, CTD-2649C14.1, CYP2G1P, AC093063.2, RP11-506K19.1, KRTAP5-2, RP11-382B18.5, RP11-392E22.5, SIGLEC22P, RP13-644M16.4, RP11-368M16.7, RP11-1280N14.3, RHOXF1P1, RP11-343C2.9, SPATA20P1, YTHDF3, PCBP2P1, RNF186, RP11-192N10.2, RP11-752G15.4, RP11-106M3.2,
OR56B4, RP11-231C14.6, TSSK2, LY6L, PPP1R2P4, AC073135.8, CICP6, CDK3, PFN1P8, RP11-702H23.2, RP11-343C2.7, AC243587.1, HMGN2P5, RP11-123K3.4, RP11-605P22.1, RP11-157L3.6, RP11-645C24.4, ANKRD62P1, PFN1P3, RP11-369J21.13, RP11-505K9.4, ZNF512, UGT2B10, RP11-576N17.3, AC023908.1,
RP11-23J9.6, RP11-27I1.4, HMGN2P28, TUBA3E, PDE4DIPP4, GCSHP3, DPPA2P4, TSSK1B, BEND3P3, DPYS, RP11-322N21.2, AC027682.1, RP11-346M5.1, VENTXP6, LINC02881, RP11-795F19.5, CTD-2313N18.7, ULK4P2, RSU1P3, HMGN2P15, RPS21P4, CYP4F25P, WASHC2FP, MYH7, IGHE,
RP4-665N4.4, AC114737.3, DEFB109A, MBL3P, HSD3BP5, RP11-686G8.1, AC018735.1, RP11-74M13.5, RP11-1305N21.3, TUBA3D, OR2C3, RP11-986G18.3, ZBTB45P1, AC005041.11, VPS11, PPIEL, ACKR5, TMED6, MRPS6P2, DFFBP1, TNNI3K, PPP1R9B, RP11-404P21.9, GKN3P, HCG27,
TMED11P, HAND2, SNX18P26, SMURF2P1, C5orf67, AC007389.1, RNF2P1, AL365273.1, REP15, RP11-340E6.1, RP11-50E11.2, RPL23AP51, ZNF705A, DEFB109D, LAP3, AP005242.1, CR848007.2, BTNL10P, RP11-213G2.1, AC010547.9, CLCP1, ENDOU, IMPA1P1, CSPG4P13, AGAP10P,
HMGN2P38, RP11-184J23.2, AC005822.1, RP11-440I14.4, RBBP4P2, CSNK2A3, IRF5P1, RP4-614O4.11, DPPA2P3, PGAM2, RP13-33H18.1, PDPK2P, CTD-2547E10.6, RP11-322E11.6, RPSAP41, FOXS1, BMS1P4, ZP3RP, TRIOBP, UGT2B17, CH17-478G19.2, CADM3, ULK4P3, CH17-385C13.2, RP11-474N8.9,
HMGN2P35, AC144568.4, RP11-723O4.3, OR56A7P, GPR146, STRIP1, RP11-342A23.1, TMEM61, ULK4P1, UBE2Q2P11, CTD-2574D22.6, TTC36, AC007875.2, DRICH1, INS-IGF2, CLEC19A, TRGV1, RP11-192I24.1, MYOT, RNASE2, SULT1A3, RP11-697N18.3, OR2A4, KIAA0040, HMGB3P20
